Organism: Sus scrofa
Source: miEAA, miRBase Seed family mature

microRNAs (1):
- ssc-miR-9795-3p

microRNA set: AGAUUUA
